Organism: Mus musculus
Source: Enrichr library MGI Mammalian Phenotype 2017
Set type: genes associated with a phenotype

Genes (23):
Cers3, CTSV, Eppk1, Aldh3a2, TP63, Fermt1, Trpv4, Dsg3, Ppard, Arl6ip5, Casp3, Clic4, Plec, Cdkn1a, Ahr, Relb, Trpv3, Il17re, Lgr4, Itgb1, Itgb4, Cdkn2a, Smad3

Gene set: MP:0003453 abnormal keratinocyte physiology
